microRNA set: protein monoubiquitination (GO:0006513)
Species: Homo sapiens
Database: miEAA, GO Annotations indirect mature

microRNAs (783):
hsa-miR-3187-5p, hsa-miR-6780b-5p, hsa-miR-20b-5p, hsa-miR-5009-3p, hsa-miR-5000-5p, hsa-miR-146a-5p, hsa-miR-6796-5p, hsa-miR-377-3p, hsa-miR-5189-3p, hsa-miR-4445-5p, hsa-miR-4667-5p, hsa-miR-942-5p, hsa-miR-875-3p, hsa-miR-210-5p, hsa-miR-548b-5p, hsa-miR-548aq-5p, hsa-miR-548h-5p, hsa-miR-19b-3p, hsa-miR-142-5p, hsa-miR-148a-3p, hsa-miR-519b-3p, hsa-miR-6800-3p, hsa-miR-1251-3p, hsa-miR-3664-3p, hsa-miR-5010-3p,
hsa-miR-4295, hsa-miR-543, hsa-miR-4539, hsa-miR-623, hsa-miR-4433b-5p, hsa-miR-424-3p, hsa-miR-1224-5p, hsa-miR-4794, hsa-miR-548ar-5p, hsa-miR-423-3p, hsa-miR-1273h-5p, hsa-miR-660-5p, hsa-miR-6124, hsa-miR-548am-5p, hsa-miR-2052, hsa-miR-6866-5p, hsa-miR-4768-5p, hsa-miR-769-3p, hsa-miR-629-3p, hsa-miR-6873-3p, hsa-miR-4685-3p, hsa-let-7b-5p, hsa-miR-1266-3p, hsa-miR-4524a-3p, hsa-miR-4491,
hsa-miR-4666b, hsa-miR-7843-3p, hsa-miR-4772-5p, hsa-miR-6864-3p, hsa-miR-4710, hsa-miR-211-3p, hsa-miR-6738-5p, hsa-miR-6796-3p, hsa-miR-16-5p, hsa-miR-130a-3p, hsa-miR-6779-3p, hsa-miR-382-3p, hsa-miR-7157-5p, hsa-miR-410-3p, hsa-miR-2277-3p, hsa-miR-6780a-5p, hsa-miR-1206, hsa-miR-588, hsa-miR-4701-5p, hsa-miR-331-3p, hsa-miR-142-3p, hsa-miR-4424, hsa-miR-2110, hsa-miR-5698, hsa-miR-561-3p,
hsa-miR-335-5p, hsa-miR-5194, hsa-miR-4700-5p, hsa-miR-141-5p, hsa-miR-196a-3p, hsa-miR-615-5p, hsa-miR-4438, hsa-miR-4640-5p, hsa-miR-548ap-5p, hsa-miR-6880-3p, hsa-miR-4472, hsa-miR-520d-3p, hsa-miR-590-3p, hsa-miR-548az-5p, hsa-miR-483-5p, hsa-miR-6126, hsa-miR-4652-5p, hsa-miR-32-3p, hsa-miR-361-5p, hsa-miR-30a-5p, hsa-miR-135b-5p, hsa-miR-627-5p, hsa-miR-3670, hsa-miR-3191-3p, hsa-miR-4650-3p,
hsa-let-7a-5p, hsa-miR-19b-1-5p, hsa-miR-4430, hsa-miR-4775, hsa-miR-3927-3p, hsa-miR-6734-5p, hsa-miR-544b, hsa-miR-186-5p, hsa-miR-6853-5p, hsa-miR-1267, hsa-miR-924, hsa-miR-3150b-3p, hsa-miR-8062, hsa-miR-6736-3p, hsa-miR-20a-5p, hsa-miR-4762-3p, hsa-miR-30b-3p, hsa-miR-6838-5p, hsa-miR-628-5p, hsa-miR-5787, hsa-miR-6513-5p, hsa-miR-130b-3p, hsa-miR-513a-3p, hsa-miR-124-3p, hsa-miR-377-5p,
hsa-miR-3910, hsa-miR-6776-5p, hsa-miR-4714-5p, hsa-miR-7106-5p, hsa-miR-4725-3p, hsa-miR-4726-5p, hsa-miR-542-5p, hsa-miR-876-3p, hsa-miR-223-5p, hsa-miR-4699-5p, hsa-miR-7847-3p, hsa-miR-4524b-3p, hsa-miR-548ai, hsa-miR-4786-5p, hsa-miR-3185, hsa-miR-3659, hsa-miR-6080, hsa-miR-4441, hsa-miR-769-5p, hsa-miR-1976, hsa-miR-376c-3p, hsa-miR-101-3p, hsa-miR-4694-3p, hsa-miR-301b-3p, hsa-miR-8084,
hsa-miR-6726-5p, hsa-miR-1224-3p, hsa-miR-3613-3p, hsa-miR-128-3p, hsa-miR-3606-3p, hsa-miR-6129, hsa-miR-1294, hsa-miR-338-5p, hsa-miR-4252, hsa-let-7f-5p, hsa-miR-203a-3p, hsa-miR-7855-5p, hsa-miR-5007-5p, hsa-miR-339-5p, hsa-miR-4731-5p, hsa-miR-432-3p, hsa-miR-3120-3p, hsa-miR-4739, hsa-miR-579-3p, hsa-miR-6843-3p, hsa-miR-4780, hsa-miR-4330, hsa-miR-3135b, hsa-miR-6504-5p, hsa-miR-140-3p,
hsa-let-7g-5p, hsa-miR-6895-3p, hsa-miR-2054, hsa-miR-485-5p, hsa-miR-6821-5p, hsa-miR-93-5p, hsa-miR-183-5p, hsa-miR-587, hsa-miR-424-5p, hsa-miR-526b-5p, hsa-miR-583, hsa-miR-520c-3p, hsa-miR-429, hsa-miR-7153-5p, hsa-miR-7704, hsa-miR-4518, hsa-miR-520b-3p, hsa-miR-206, hsa-miR-152-5p, hsa-miR-17-5p, hsa-miR-6733-5p, hsa-miR-4458, hsa-miR-4265, hsa-miR-6133, hsa-miR-7113-3p,
hsa-miR-504-3p, hsa-miR-6842-3p, hsa-miR-4722-5p, hsa-miR-421, hsa-miR-5692a, hsa-miR-3143, hsa-miR-6715b-5p, hsa-miR-1266-5p, hsa-miR-200c-3p, hsa-miR-664b-3p, hsa-miR-4524b-5p, hsa-miR-3153, hsa-miR-450a-1-3p, hsa-miR-4716-5p, hsa-miR-877-3p, hsa-miR-195-3p, hsa-miR-106a-5p, hsa-miR-548y, hsa-miR-648, hsa-miR-98-5p, hsa-miR-661, hsa-miR-221-5p, hsa-miR-136-5p, hsa-miR-873-5p, hsa-miR-6847-5p,
hsa-miR-3174, hsa-miR-548ag, hsa-miR-4477a, hsa-miR-3652, hsa-miR-302c-5p, hsa-miR-7844-5p, hsa-miR-454-3p, hsa-miR-3151-5p, hsa-miR-548ah-5p, hsa-miR-4269, hsa-miR-6089, hsa-miR-653-5p, hsa-miR-125b-5p, hsa-miR-518a-5p, hsa-miR-519a-3p, hsa-miR-6829-3p, hsa-miR-939-3p, hsa-miR-99a-5p, hsa-miR-3202, hsa-miR-3128, hsa-miR-613, hsa-miR-548g-5p, hsa-miR-8079, hsa-miR-3190-3p, hsa-miR-939-5p,
hsa-miR-548n, hsa-miR-524-5p, hsa-miR-6734-3p, hsa-miR-5685, hsa-miR-3689b-3p, hsa-miR-1236-3p, hsa-miR-551b-5p, hsa-miR-4300, hsa-miR-6884-5p, hsa-miR-548au-5p, hsa-miR-4786-3p, hsa-miR-7975, hsa-miR-6804-5p, hsa-miR-484, hsa-miR-6760-5p, hsa-miR-4740-3p, hsa-miR-3613-5p, hsa-miR-605-3p, hsa-let-7e-5p, hsa-miR-3529-5p, hsa-miR-5703, hsa-miR-526b-3p, hsa-miR-1286, hsa-miR-3184-5p, hsa-miR-1225-3p,
hsa-miR-6837-3p, hsa-miR-519d-5p, hsa-miR-7159-5p, hsa-miR-3124-3p, hsa-miR-10b-3p, hsa-miR-527, hsa-miR-6783-3p, hsa-miR-548d-5p, hsa-miR-4650-5p, hsa-miR-4287, hsa-miR-3681-3p, hsa-miR-548ae-5p, hsa-miR-4470, hsa-miR-5681b, hsa-miR-6845-3p, hsa-miR-6824-5p, hsa-miR-29c-3p, hsa-miR-3934-3p, hsa-miR-655-3p, hsa-miR-2276-5p, hsa-miR-7154-3p, hsa-miR-6506-5p, hsa-miR-186-3p, hsa-miR-302d-3p, hsa-miR-3689f,
hsa-miR-6790-5p, hsa-miR-4270, hsa-miR-195-5p, hsa-miR-548ak, hsa-miR-4715-3p, hsa-miR-4793-5p, hsa-miR-548x-5p, hsa-miR-188-3p, hsa-miR-1233-3p, hsa-miR-4680-3p, hsa-miR-4658, hsa-miR-32-5p, hsa-miR-30d-5p, hsa-miR-940, hsa-miR-6858-5p, hsa-miR-6730-5p, hsa-miR-6885-5p, hsa-miR-3609, hsa-miR-3619-3p, hsa-miR-675-3p, hsa-miR-3122, hsa-miR-4676-5p, hsa-miR-4251, hsa-miR-7162-3p, hsa-miR-1179,
hsa-miR-93-3p, hsa-miR-3120-5p, hsa-miR-6771-3p, hsa-miR-6857-3p, hsa-miR-205-3p, hsa-miR-6799-5p, hsa-miR-193b-5p, hsa-miR-15a-5p, hsa-miR-548ad-5p, hsa-miR-92a-3p, hsa-miR-6892-3p, hsa-miR-3065-5p, hsa-miR-512-3p, hsa-miR-25-3p, hsa-miR-6854-5p, hsa-miR-520h, hsa-miR-28-5p, hsa-let-7i-5p, hsa-miR-4717-5p, hsa-miR-30b-5p, hsa-miR-182-3p, hsa-miR-6867-5p, hsa-miR-4533, hsa-miR-505-3p, hsa-miR-4255,
hsa-miR-4451, hsa-miR-559, hsa-miR-577, hsa-miR-6504-3p, hsa-miR-548ae-3p, hsa-miR-4453, hsa-miR-921, hsa-miR-548ay-5p, hsa-miR-542-3p, hsa-miR-5004-5p, hsa-miR-5002-5p, hsa-miR-7110-3p, hsa-miR-6777-5p, hsa-miR-2276-3p, hsa-miR-8089, hsa-miR-646, hsa-miR-149-5p, hsa-miR-16-2-3p, hsa-miR-4296, hsa-miR-4524a-5p, hsa-miR-3194-5p, hsa-miR-548s, hsa-miR-4703-5p, hsa-miR-5197-3p, hsa-miR-491-5p,
hsa-miR-495-5p, hsa-miR-6831-5p, hsa-miR-4500, hsa-miR-519c-3p, hsa-miR-1245b-3p, hsa-miR-27b-3p, hsa-miR-378a-5p, hsa-miR-4657, hsa-miR-1265, hsa-miR-637, hsa-miR-1304-5p, hsa-miR-493-3p, hsa-miR-1299, hsa-miR-122-5p, hsa-miR-877-5p, hsa-miR-8087, hsa-miR-143-5p, hsa-miR-6818-5p, hsa-miR-374c-5p, hsa-miR-367-5p, hsa-miR-520e-3p, hsa-miR-548c-3p, hsa-miR-7151-3p, hsa-miR-6810-3p, hsa-miR-6860,
hsa-miR-203a-5p, hsa-miR-574-5p, hsa-miR-200b-3p, hsa-miR-6731-5p, hsa-miR-455-3p, hsa-miR-7977, hsa-miR-19a-3p, hsa-miR-6778-3p, hsa-miR-193a-5p, hsa-miR-6802-3p, hsa-miR-3190-5p, hsa-miR-4722-3p, hsa-miR-106b-5p, hsa-miR-4689, hsa-miR-656-3p, hsa-miR-510-5p, hsa-miR-920, hsa-miR-30e-3p, hsa-miR-15b-5p, hsa-miR-5591-5p, hsa-miR-520a-3p, hsa-miR-521, hsa-miR-570-5p, hsa-miR-6890-3p, hsa-miR-3144-5p,
hsa-miR-6127, hsa-miR-107, hsa-miR-6797-5p, hsa-miR-3662, hsa-miR-6501-5p, hsa-miR-6808-3p, hsa-miR-6754-3p, hsa-miR-541-5p, hsa-miR-548g-3p, hsa-miR-4662a-5p, hsa-miR-103a-3p, hsa-miR-4513, hsa-miR-5581-5p, hsa-miR-8082, hsa-miR-548am-3p, hsa-miR-5587-3p, hsa-miR-4297, hsa-miR-578, hsa-miR-4497, hsa-miR-4764-5p, hsa-miR-4310, hsa-miR-676-5p, hsa-miR-4433a-3p, hsa-miR-589-5p, hsa-miR-3187-3p,
hsa-miR-591, hsa-miR-1247-3p, hsa-miR-4646-3p, hsa-miR-19b-2-5p, hsa-miR-30e-5p, hsa-miR-5693, hsa-miR-451b, hsa-miR-4534, hsa-miR-1343-3p, hsa-miR-1227-5p, hsa-miR-539-5p, hsa-miR-664a-5p, hsa-miR-6747-3p, hsa-miR-937-5p, hsa-miR-4763-5p, hsa-miR-4668-3p, hsa-miR-513c-3p, hsa-miR-3622b-3p, hsa-miR-622, hsa-miR-5589-5p, hsa-miR-6807-5p, hsa-miR-1182, hsa-miR-4446-5p, hsa-miR-6811-3p, hsa-miR-6128,
hsa-miR-548f-5p, hsa-miR-324-3p, hsa-miR-548w, hsa-miR-3943, hsa-miR-301a-3p, hsa-miR-6742-5p, hsa-miR-181a-5p, hsa-miR-575, hsa-miR-1250-3p, hsa-miR-3152-5p, hsa-miR-6790-3p, hsa-miR-152-3p, hsa-miR-27a-3p, hsa-miR-4756-5p, hsa-miR-759, hsa-miR-4668-5p, hsa-miR-30c-2-3p, hsa-miR-6804-3p, hsa-miR-6786-3p, hsa-miR-132-3p, hsa-miR-3177-5p, hsa-miR-8068, hsa-miR-379-5p, hsa-let-7c-5p, hsa-miR-6883-5p,
hsa-miR-210-3p, hsa-miR-6894-5p, hsa-miR-497-5p, hsa-miR-6793-3p, hsa-miR-100-5p, hsa-miR-5688, hsa-miR-29a-3p, hsa-miR-4510, hsa-miR-503-5p, hsa-miR-4733-5p, hsa-miR-1245a, hsa-miR-548t-5p, hsa-miR-1180-3p, hsa-miR-194-5p, hsa-miR-3660, hsa-miR-328-3p, hsa-miR-6889-5p, hsa-miR-149-3p, hsa-miR-6783-5p, hsa-miR-4760-3p, hsa-miR-765, hsa-miR-6785-5p, hsa-miR-3689c, hsa-miR-548as-5p, hsa-let-7d-5p,
hsa-miR-520g-3p, hsa-miR-302b-3p, hsa-miR-6891-3p, hsa-miR-320a-3p, hsa-miR-1228-3p, hsa-miR-1226-5p, hsa-miR-548aq-3p, hsa-miR-548an, hsa-miR-6825-5p, hsa-miR-4478, hsa-miR-34a-5p, hsa-miR-548o-5p, hsa-miR-548c-5p, hsa-miR-1178-3p, hsa-miR-218-2-3p, hsa-miR-4469, hsa-miR-5088-3p, hsa-miR-4728-5p, hsa-miR-21-5p, hsa-miR-6893-5p, hsa-miR-4516, hsa-miR-6801-3p, hsa-miR-3145-3p, hsa-miR-4271, hsa-miR-6821-3p,
hsa-miR-5590-3p, hsa-miR-4447, hsa-miR-190a-3p, hsa-miR-3937, hsa-miR-1249-5p, hsa-miR-744-5p, hsa-miR-4536-5p, hsa-miR-372-3p, hsa-miR-548ba, hsa-miR-218-5p, hsa-miR-3692-3p, hsa-miR-642a-5p, hsa-miR-6873-5p, hsa-miR-4713-5p, hsa-miR-3136-5p, hsa-miR-663b, hsa-miR-889-5p, hsa-miR-4755-3p, hsa-miR-6514-3p, hsa-miR-99b-5p, hsa-miR-6788-5p, hsa-miR-6864-5p, hsa-miR-1321, hsa-miR-3689a-3p, hsa-miR-6867-3p,
hsa-miR-520d-5p, hsa-miR-6787-3p, hsa-miR-495-3p, hsa-miR-5702, hsa-miR-302e, hsa-miR-7108-5p, hsa-miR-5696, hsa-miR-636, hsa-miR-4802-5p, hsa-miR-548u, hsa-miR-6759-5p, hsa-miR-6834-5p, hsa-miR-4322, hsa-miR-4531, hsa-miR-8074, hsa-miR-1277-5p, hsa-miR-549a-3p, hsa-miR-4652-3p, hsa-miR-302a-3p, hsa-miR-412-3p, hsa-miR-1252-5p, hsa-miR-548i, hsa-miR-548x-3p, hsa-miR-6836-3p, hsa-miR-8085,
hsa-miR-5089-5p, hsa-miR-7-1-3p, hsa-miR-766-5p, hsa-miR-4538, hsa-miR-6849-3p, hsa-miR-4282, hsa-miR-148b-3p, hsa-miR-655-5p, hsa-miR-6779-5p, hsa-miR-618, hsa-miR-1285-3p, hsa-miR-363-3p, hsa-miR-5189-5p, hsa-miR-6826-3p, hsa-miR-3663-3p, hsa-miR-4318, hsa-miR-3944-5p, hsa-miR-328-5p, hsa-miR-4505, hsa-miR-6739-5p, hsa-miR-3689b-5p, hsa-miR-6895-5p, hsa-miR-135a-5p, hsa-miR-6887-5p, hsa-miR-4519,
hsa-miR-214-5p, hsa-miR-26b-5p, hsa-miR-19a-5p, hsa-miR-4790-3p, hsa-miR-3679-3p, hsa-miR-3129-3p, hsa-miR-1972, hsa-miR-8073, hsa-miR-8063, hsa-miR-3136-3p, hsa-miR-548aj-3p, hsa-miR-4439, hsa-miR-24-3p, hsa-miR-6808-5p, hsa-miR-4268, hsa-miR-423-5p, hsa-miR-6795-5p, hsa-miR-548ah-3p, hsa-miR-216a-3p, hsa-miR-6812-3p, hsa-miR-7-5p, hsa-miR-4423-5p, hsa-miR-5192, hsa-miR-548a-5p, hsa-miR-5583-5p,
hsa-miR-7109-5p, hsa-miR-4427, hsa-miR-1825, hsa-miR-373-3p, hsa-miR-411-5p, hsa-miR-6833-5p, hsa-miR-6770-5p, hsa-miR-4428, hsa-miR-1257, hsa-miR-30c-1-3p, hsa-miR-23a-3p, hsa-miR-374a-3p, hsa-miR-215-5p, hsa-miR-296-5p, hsa-miR-889-3p, hsa-miR-3148, hsa-miR-744-3p, hsa-miR-4435, hsa-miR-192-3p, hsa-miR-3064-5p, hsa-miR-5187-3p, hsa-miR-1827, hsa-miR-3119, hsa-miR-4690-3p, hsa-miR-146b-5p,
hsa-miR-6130, hsa-miR-3926, hsa-miR-3672, hsa-miR-545-3p, hsa-miR-4751, hsa-miR-6890-5p, hsa-miR-4777-3p, hsa-miR-5011-5p, hsa-miR-6072, hsa-miR-6780b-3p, hsa-miR-548aw, hsa-miR-92b-3p, hsa-miR-7161-5p, hsa-miR-10a-5p, hsa-miR-3689a-5p, hsa-miR-4526, hsa-miR-4291, hsa-miR-511-3p, hsa-miR-4664-3p, hsa-miR-1253, hsa-miR-3913-5p, hsa-miR-224-5p, hsa-miR-2113, hsa-miR-127-5p, hsa-miR-367-3p,
hsa-miR-3929, hsa-miR-192-5p, hsa-miR-181d-5p, hsa-miR-519d-3p, hsa-miR-30c-5p, hsa-miR-888-5p, hsa-miR-196a-5p, hsa-miR-3666, hsa-miR-4434, hsa-miR-4709-3p, hsa-miR-374b-5p, hsa-miR-548av-3p, hsa-miR-6840-5p, hsa-miR-612, hsa-miR-7155-3p, hsa-miR-670-5p, hsa-miR-8060, hsa-miR-615-3p, hsa-miR-6754-5p, hsa-miR-597-3p, hsa-miR-6741-5p, hsa-miR-365a-3p, hsa-miR-887-5p, hsa-miR-138-1-3p, hsa-miR-619-5p,
hsa-miR-6515-5p, hsa-miR-548j-5p, hsa-miR-340-5p, hsa-miR-4705, hsa-miR-181b-5p, hsa-miR-4284, hsa-miR-5584-5p, hsa-miR-548bb-5p, hsa-miR-3622a-3p, hsa-miR-4635, hsa-miR-18a-3p, hsa-miR-3942-3p, hsa-miR-6086, hsa-miR-548j-3p, hsa-miR-4784, hsa-miR-6858-3p, hsa-miR-548aj-5p, hsa-miR-6507-3p, hsa-miR-1343-5p, hsa-miR-302c-3p, hsa-miR-6817-3p, hsa-miR-1303, hsa-miR-6848-3p, hsa-miR-6501-3p, hsa-miR-4795-5p,
hsa-miR-431-5p, hsa-miR-491-3p, hsa-miR-6855-3p, hsa-miR-4276, hsa-miR-4743-3p, hsa-miR-6875-3p, hsa-miR-6727-3p, hsa-miR-6499-3p, hsa-miR-548ab, hsa-miR-1-3p, hsa-miR-193b-3p, hsa-miR-6810-5p, hsa-miR-1914-3p, hsa-miR-6888-5p, hsa-miR-6791-3p, hsa-miR-153-5p, hsa-miR-3942-5p, hsa-miR-6888-3p, hsa-miR-6081, hsa-miR-455-5p, hsa-miR-6833-3p, hsa-miR-3689e, hsa-miR-520f-3p, hsa-miR-7973, hsa-miR-7-2-3p,
hsa-miR-4768-3p, hsa-miR-1468-3p, hsa-miR-155-5p, hsa-miR-6847-3p, hsa-miR-5003-3p, hsa-miR-335-3p, hsa-miR-4696, hsa-miR-6733-3p
